microRNA set: regulation of adaptive immune response (GO:0002819)
Species: Mus musculus
Database: miEAA, GO Annotations indirect mature

microRNAs (11):
- mmu-miR-1192
- mmu-miR-124-3p
- mmu-miR-128-3p
- mmu-miR-129-5p
- mmu-miR-130a-3p
- mmu-miR-130b-3p
- mmu-miR-301a-3p
- mmu-miR-375-3p
- mmu-miR-450a-5p
- mmu-miR-495-3p
- mmu-miR-5135
